Relations of Homo sapiens ILDR1 in curated interaction databases, through Pathway Commons

ILDR1 interacts with FBP1 (BioGRID) [PMID 33961781]; HECW1 (BioGRID) [PMID 33961781]; HECW2 (BioGRID) [PMID 33961781]; HSPA1A (BioGRID) [PMID 33961781]; HSPA1B (BioGRID) [PMID 33961781]; HSPA7 (BioGRID) [PMID 33961781]; IDE (BioGRID) [PMID 33961781]; ITCH (IntAct/BioGRID) [PMID 28514442, 33961781]; NEDD4 (IntAct/BioGRID) [PMID 28514442, 33961781]; NEDD4L (IntAct/BioGRID) [PMID 28514442, 33961781]; WWP1 (IntAct/BioGRID) [PMID 28514442, 33961781].